Relations of Homo sapiens IRX6 in MSigDB transcription factor motif sets, through Pathway Commons

IRX6 has its expression controlled by ATF1; ATF2; ATF3; ATF4; ATP12A; CDX2; CEBPA; CREB1; CUX1; E4F1; FOXA1; HNF1A; HNF4A; JUN; LHX3; MYOD1; NF1; PAX3; PAX4; PITX2; PRRX2; TCF3; VSX1; ZHX2.